ARNTL2 (basic helix-loop-helix ARNT like 2)
Homo sapiens, ChEA3 tissue library, breast

Content: genes co-expressed with the factor in samples of this tissue

Co-expressed genes (300):
CD44, RRAS2, LVRN, RP11-536P16.4, CTD-2015B23.2, RP11-420O16.2, RNASEH1P1, DPRX, PPP4R1, TGFA, MET, ZC3H12C, RP11-443P15.2, ABCB10P3, GLRX3, ABCB10P4, MED21, PRMT3, COX7B2, HPRT1P1, KIF14, AC126365.1, RP11-697E23.1, F3, BTBD10,
ANXA1, ABCE1, EIF5A2, SRPK1, HSP90B1, PAK1IP1, COPB1, PAQR3, POPDC3, NBEAP1, RP11-32B5.2, WDR43, NOC3L, CLIP4, CAB39, RAG1, LDHB, SMCO2, IGHVII-44-2, DDX21, FBXO3, B3GNT5, ALKBH8, CWC22, SOHLH2,
CHAC2, DIAPH3, CEP170, CKAP2L, SPANXD, BBS7, HMSD, NLRP3P1, ARB2BP, NCAPG, NUDT15, PSMA1, CGAS, TAF1A, SOAT1, TCP1, NCKAP1, SMIM13, NIPA2, AHCTF1, PPFIBP1, ARL6, PM20D2, DEK, RP11-467L19.6,
RP11-244B22.7, ATP13A3, CD59, EPHX4, DNM1L, RP11-114H23.3, SINHCAF, CAMSAP2, TTC27, GLMN, CIP2A, AGPS, ITCH, FOXQ1, NAA11, HAUS2, HMGN4, CUL2, TARS1, POLR3G, CASP4, AGPAT5, DDX53, PTS, OTUD4,
SLK, CALB1, IGHVIII-38-1, BAG2, IGHV3-42, AADACP1, DCUN1D5, CCNB3, GDA, CEP55, YOD1, NAA15, RAD51AP1, GTSF1, CLDND1, KNL1, RECQL, SLC36A4, TRMT6, UBASH3B, RP1-97D16.1, SERPINB8, DDX43P1, CAV1, MAD2L1,
OR2M1P, PRKD3, DPPA2, CORO1C, ZNF132, EIF2AK4, SACS, UBLCP1, SDHAF3, AL109923.1, BUB1B, LDHA, ACSL4, SLC25A32, RP1-273G13.2, BTG3, TRMT11, INPP1, PRKRA, GTF2H3, GPN1, MAGEA9, APIP, ERO1A, FAM3C,
ZNF280A, IMPA1, CEBPZ, DESI2, KATNBL1, TXNDC9, NIPA1, INTS13, SLC35F2, CARD6, NEMP2, SLCO1B3, NEIL3, MOCOS, CENPE, RP5-862P8.2, MCMBP, PSMD1, SUCLA2, KCMF1, SNX7, MEMO1, PRSS3, IGF2BP2, FBXO28,
RWDD4, UTP15, PGM2, COMMD8, KNSTRN, PDZD8, NEK7, ITGB1, SUMO1P1, KPNA3, UPK1B, NUDCD1, RGS20, PPP4R3C, CCDC77, PKP2, FAM135A, DCBLD2, FAR1, MSANTD4, HEATR1, BORA, SPART, KIF18A, SMC2,
NDFIP2, CCNYL1, GNG12, ANXA3, CTNNAL1, TEAD1, SGMS2, AC087499.7, ARHGAP11A, DEPDC1, DDIT4L, KIF20B, ERI1, MSANTD3, VPS4B, CNTNAP3, UBA6, SPAG1, GART, TNFRSF10A, RNF8, PHLDB2, SLC7A11, CCNA2, RP11-64D22.5,
UGT1A10, DDX10, STRN, RP11-529J17.5, DDX47, AP1S3, UCHL3, MAK16, AP3S1, FAM3C2P, ZMYM1, STK17A, RTTN, OXSR1, IPO5, GNPDA2, DHX33, NUP88, ZDBF2, SERPINB3, AMOTL1, TTK, CYCS, REP15, THUMPD2,
STRIP2, SEH1L, GTF2F2, IGF2BP3, SEPTIN10, HSPD1, CDCP1, LUZP1, TEX30, EXO1, ACTR3, PPP1CC, CHORDC1, STIL, NANP, OTULIN, G3BP1, MED30, ARL13B, ZNF614, TYW3, CAPN2, NAE1, MTMR2, ABCB10,
ADORA2B, SRFBP1, LTV1, BCAT1, NFE2L3, RAI14, GTF2H1, TRIM44, AASDHPPT, ATP11B, RASAL2, CAPRIN2, DLGAP5, DLAT, SLC35G2, SPCS3, PNO1, KLHL5, NDC1, NAMPT, ZNF544, KLF5, LRRC40, KCNQ5, BRIX1
